Relations of Homo sapiens NDUFA6 in MSigDB transcription factor motif sets, through Pathway Commons

NDUFA6 has its expression controlled by VDR.